Compounds and their targets, DrugCentral
Organism: Rattus norvegicus
Each line gives the genes, then the name.

Hrh2 (pIC50 2.6; gpcr) -> proglumide
Hrh3 (pKi 5.69; gpcr) -> betahistine
Hrh3 (pKi 7.77; gpcr) -> pitolisant
Hsd11b1 (pIC50 7.05; enzyme); Hsd11b2 (pIC50 6.44; enzyme) -> enoxolone
Htr1a (pIC50 5.25; gpcr) -> oxiconazole
Htr1a (pIC50 5.26; gpcr); Kcnt1 (activator; pEC50 6; ion channel) -> bithionol
Htr1a (pIC50 5.37; gpcr) -> saquinavir
Htr1a (pIC50 5.47; gpcr) -> dexfenfluramine
Htr1a (pIC50 5.54; gpcr); Adrb3 (antagonist; pKi 6.4; gpcr) -> levobunolol
Htr1a (pIC50 5.58; gpcr) -> clenbuterol
Htr1a (pIC50 5.6; gpcr) -> ketotifen
Htr1a (pIC50 6.26; gpcr) -> suloctidil
Htr1a (pIC50 6.57; gpcr) -> bopindolol
Htr1a (pKi 5.05; gpcr) -> celiprolol
Htr1a (pKi 5; gpcr) -> acebutolol
Htr1a (pKi 5; gpcr) -> atenolol
Htr1a (pKi 5; gpcr) -> esatenolol
Htr1a (pKi 6.21; gpcr) -> timolol
Htr1a (pKi 6.53; gpcr) -> dilevalol
Htr1a (pKi 6.93; gpcr); Fdft1 (pIC50 5.38; enzyme) -> alprenolol
Htr1a (pKi 7.03; gpcr) -> oxprenolol
Htr1a (pKi 7.93; gpcr) -> flibanserin
Htr1a (pKi 8.11; gpcr); Adrb3 (antagonist; pKi 7; gpcr) -> tertatolol
Htr1a (pKi 8.62; gpcr) -> penbutolol
Htr1b (pKi 4.805; gpcr) -> doxorubicin
Htr1b (pKi 5.669; gpcr); Pgrmc1 (pKi 4.333; membrane receptor); Aldh2 (pIC50 4.4; enzyme) -> disulfiram
Htr1b (pKi 5.868; gpcr) -> bacitracin
Htr1b (pKi 8.889; gpcr); Htr1a (pIC50 8.09; gpcr); Htr2a (agonist; pKi 8.5; gpcr) -> ergometrine
Htr2a (antagonist; pKi 4.74; gpcr) -> perospirone
Htr2a (pIC50 5.2; gpcr); Htr3a (pIC50 5.4; ion channel); Htr3b (pIC50 5.4; ion channel) -> rizatriptan
Htr2a (pKi 8.6; gpcr) -> pimethixene
Htr2c (pKi 7.75; gpcr); Htr2a (pKi 7.75; gpcr); Htr2b (pKi 7.75; gpcr) -> sarpogrelate
Htr3a (pKi 5.92; ion channel); Htr3b (pKi 5.92; ion channel) -> mosapride
Htr3a (pKi 9.46; ion channel); Htr3b (pKi 9.46; ion channel) -> granisetron
Htr4 (pEC50 7.58; gpcr) -> prucalopride
Htr7 (antagonist; pKi 6.5; gpcr) -> dihydroergocryptine
Htr7 (antagonist; pKi 7.6; gpcr); Htr6 (antagonist; pKi 7.8; gpcr) -> perphenazine
Htr7 (antagonist; pKi 8.8; gpcr); Htr6 (antagonist; pKi 8.9; gpcr) -> zotepine
Htr7 (pKi 8.25; gpcr); Hrh1 (pIC50 8.97; gpcr) -> chlorprothixene
Insr (pIC50 8.71; kinase) -> insulin human
